Gene list: di-n-hexyl phthalate
Species: Homo sapiens
Database: Harmonizome dataset CTD Gene-Chemical Interactions
Description: A 2-hydroxyisophthalic acid that has formula C20H30O4. (Chemical Entities of Biological Interest Ontology, CHEBI_34678)
Link: http://ctdbase.org/detail.go?type=chem&acc=C027387
Set type: chemical
Association: gene-chemical associations by manual literature curation
Measurement: association by literature curation

Genes (8):
- PPARG (peroxisome proliferator activated receptor gamma)
- ESR1 (estrogen receptor 1)
- RXRB (retinoid X receptor beta)
- AR (androgen receptor)
- ESR2 (estrogen receptor 2)
- RXRG (retinoid X receptor gamma)
- RXRA (retinoid X receptor alpha)
- PPARA (peroxisome proliferator activated receptor alpha)
